cellular response to oxidised low-density lipoprotein particle stimulus
Sus scrofa, Gene Ontology annotations

Any process that results in a change in state or activity of a cell (in terms of movement, secretion, enzyme production, gene expression, etc.) as a result of an oxidized lipoprotein particle stimulus.

Identifier: GO:0140052
Synonyms: cellular response to ox-LDL particle stimulus; cellular response to oxidised LDL particle stimulus; cellular response to oxidized LDL particle stimulus; cellular response to oxidized low-density lipoprotein particle stimulus; cellular response to oxLDL particle stimulus
Parent terms: is a cellular response to low-density lipoprotein particle stimulus
Aspect: biological process
Evidence codes: IEA electronic annotation

Genes annotated directly: involved in, IEA (6):
TLR4, TLR6, MYD88, TREM2, MIA3, ADTRP
